Organism: Homo sapiens
Source: ChEA3 tissue library, colon
Content: genes co-expressed with the factor in samples of this tissue

Co-expressed genes (300):
SPAG17, SOX5, RP11-576C12.1, CLRN1, G6PC2, RP11-557C9.1, TERF1P3, CYP27C1, PPM1E, TENM2, RP11-531F16.3, ARL4AP2, ZNF610, CCDC177, AL023875.1, PAK5, ASIC4, LIX1, FIGN, RP11-730A19.5, RP11-45J1.1, CAGE1, HNRNPRP2, CTC-360J11.4, AP000705.8,
CNGB3, RP11-809N15.3, RP11-536C10.20, VN1R12P, CTD-2568A17.1, ELAVL2, RP11-536C10.1, OR5P4P, ZNF587P1, CST8, RP11-744K17.8, RP11-536C10.10, RP11-402K9.1, RP11-1016B18.1, ZIM3, RP11-58A17.3, OR11A1, RBM46, POTEH, LYZL1, AC135999.2, OPHN1, CLPS, RP11-21G20.4, RPS10P21,
UBTFL8, WFDC6, PABPC1P8, CMB9-14B22.1, RP11-286H14.1, COL19A1, WNK3, ABCC9, RP11-624D20.1, RP4-590F24.1, PRAMEF20, PRSS37, AP1B1P1, NRG4, FRMPD2, CTC-523E23.10, BCL9P1, SEZ6L, MTND5P21, RP11-101E19.7, RP5-837O21.2, CHCHD4P2, PRLHR, CTC-339O9.2, OR4D7P,
RP11-331F4.1, RP11-1396O13.13, RP11-10F11.3, OR7E111P, TRIM60P16, HSP90AB7P, DNAH8, MS4A13, KLKP1, RPS26P5, TOPAZ1, RP11-203I2.2, RP11-386I23.1, RPS4XP4, ZNF603P, DDX53, HNRNPMP2, NIPA2P4, RP4-668E10.3, LRRN3, SUMO2P13, CTD-2547L16.3, ASB18, OR13C5, IQCF3,
RP11-93H10.1, RP11-107G24.3, KHDC1, UBTFL3, OR5H6, UNGP3, ZNF33CP, SSX8P, MTND2P4, FABP3P2, RPS3AP17, OR7A3P, RP11-294O2.1, OR11J5P, RP11-179A10.2, CCDC73, ZNF101P1, RP11-467M13.3, ADGRF5P1, TBC1D3P3, VN1R110P, OR2H1, GXYLT1P4, RP11-344L13.1, KRTAP13-6P,
CTD-2651B20.4, OVCH1, AC016549.1, RP13-140E4.1, PRORY, NF1P4, LRRC10, AC105402.2, HMGB1P32, AC016734.2, DYTN, RP1-197J16.1, CASP14, RP11-101B14.4, SNX6P1, RP11-507K13.6, APOOP5, RP11-74D7.1, DDX39AP1, CTD-2062F14.2, RPL35AP22, FNDC8, RPL7P55, SFT2D3, RP11-548K12.12,
RP11-56M3.1, ZIM2, EEF1B2P2, AADACL3, RP11-68L18.2, FAM177A1P1, GBP6, OR11H13P, C3orf49, CCDC160, RP13-235E23.1, LIN28AP2, RP11-480O10.2, ANGPT4, CNOT7P1, DSG4, NRBF2P2, EIF5P2, CTC-535M15.1, TMEM169, MARK2P12, WDR17, LLNLF-187D8.1, GOLGA6L2, TMC2,
PA2G4P3, RP11-432L12.1, LRTM3, OR10K2, ILDR2, KRTAP8-3P, BRINP2, GS1-466O4.2, KRT35, RP11-68D16.2, RP11-226P1.1, ART2P, RPS3AP30, OR8I2, SLC4A1APP2, HYAL4, RORB, RFC3P1, RP11-104C4.6, ARF4P2, DEPDC4, RP1-177A13.1, RP11-815I22.1, RP11-27M5.1, PTCD2P2,
RP11-526D8.7, GRIA1, RP11-636N17.1, AC091493.1, ERC2, RP11-354K4.1, MCF2, RP11-244H18.4, HTRA4, ZNF705CP, AC098614.3, RP11-191A15.2, ZNF863P, SERAC1, RP11-579O24.1, OR6W1P, C12orf42, RP11-325P15.2, FGF13, PLSCR5, HCRTR2, RPL34P29, RBM22P6, NBEAP1, FRG2HP,
AC019185.3, AGBL2, STPG2, TRIM49D2, AL138479.3, DMRT1, MKNK2P1, ZNF646P1, MAGEB18, DNAJC18, NIM1K, ADORA2BP1, RP11-182E14.1, RP11-626K17.5, CFAP299, DNAH11, ZFP37, H3P41, RP11-19N8.2, RP3-455H14.1, TFAP2B, HOXC11, SNURFL, TMPRSS11A, RNF212B,
RP13-278H16.2, AL031601.5, RP11-33E15.1, C2CD3, RP11-399D15.1, SLC16A10, GPR149, VENTXP4, TAS1R2, RP3-509I19.6, HSPE1P9, ARMC8P1, CTD-2272D18.2, OR4K16P, EXOC7P1, RP11-453O22.1, OR1X5P, ATP6V1G3, PHB2P1, SLITRK5, IL40, RP11-388E23.4, RBM48P1, SPATA3, RND2,
UBE2V1P8, AC066615.1, OR51F5P, LL0XNC01-220B11.1, SRRM1P2, ATP8A2P3, RP11-524C21.1, PCNPP4, RP11-266I3.8, RP3-514P16.1, CIR1P3, IRF5P1, RP11-373N24.2, MTCO1P6, OR11G1P, RPS7P2, CCDC34P1, THUMPD1P1, RPL36AP41, RP11-55C6.1, ECM1P2, MRPL50P4, RP11-131K17.1, C4BPAP2, RP11-128A6.3

Transcription factor: DACH2 (dachshund family transcription factor 2)
